Relations of Homo sapiens SERPINF2 in MSigDB transcription factor motif sets, through Pathway Commons

SERPINF2 has its expression controlled by PPARA; TCF3.